# ZNF417 (zinc finger protein 417)

Organism: Homo sapiens
Source: ChEA3 tissue library, osteoblast
Content: genes co-expressed with the factor in samples of this tissue

Co-expressed genes (300):
BLTP1 SNX13 SETX SPG11 DMXL1 USP34 BRWD1 HMBOX1 CPLANE1 ATM TRPM7 VPS13D ATG2B HECTD1 DNAJC13 FRS2 BIRC6 VPS50 ZBED6 HERC1 SLC30A7 ACAP2 ANKIB1 DST UBR2
VPS13C VPS8 PIKFYVE OSBPL8 ANKRD36 ARHGAP12 PARGP1 SKIC3 WDR7 WDFY3 ZNF638 ZNF836 INO80D MIB1 SMG1 DENND4C SHPRH TTC34 ZNF776 EXOC4 LRBA ZYG11B TOGARAM1 KMT2C RAB11FIP1P1
DMXL2 NBAS TRAPPC8 USP9X HIPK3 MACF1 UBE4A DENND1B MPDZ VPS13B WASHC4 MGA ZNF221 MED13 UBR5 ZNF780B MLH3 TECRL DSE FAM151B AC092881.1 CDK13 TULP4 ATAD2B RALGAPA1
ZNF805 CHD9 ZBTB20 ZBTB41 LRRC37A16P GCSAML DOP1A ANKRD36C JMY KDM5A DYNC2H1 ATMIN BBS9 TCP11L2 ARFGEF2 CCDC144CP TBL1XR1 STXBP5 ERCC6L2 RB1CC1 ZNF652 HSPD1P11 ZSCAN31 XRN1 RP11-484L7.2
AC000367.1 ZC3H11A USP24 UTRN JMJD1C ANKRD44 RP11-274B21.1 CATSPERT TBC1D12 RIMKLBP2 VCPIP1 KIDINS220 TRIM13 ZNF772 FBXO25 RANBP2 TTN PDP1 POFUT3 MKLN1 MYCBP2 ADGB BRD10 HSPE1P26 ZNF708
KIAA0825 RNF169 DENND4A ZNF484 PFKFB2 ZNF436 ECPAS ZBTB37 RP11-317B17.4 USP32 ITSN2 SLC4A7 ATL3 RASAL2 STX17 SLFN5 RESF1 N4BP2 FBXL4 PALS2 NCOA2 KIF27 BICC1 MIER1 VWA8
TDRD3 MON2 AKAP9 CEP350 THADA ZNF717 PYGO1 PTEN KANSL1L ZSCAN23 KLHL24 ARFGEF1 UVRAG PDXDC2P ARHGEF12 PGBD2 SMG1P1 RUFY3 RGPD8 HECA NOTCH2 PRDM5 DYRK1A SLC35F5 PIK3C2A
LNPEP HAPSTR1 SLC39A9 CEP85L ZZZ3 ATF2 ZNF573 EPM2AIP1 TIGD1 TMEM135 SNX30 GDAP2 CSPG4P11 ZNF91 RLIM CCDC171 TANGO6 LRIG2 EPN3 AP000769.1 MYO9A N4BP2L2 ACOX1 ZNF236 TTC3
SMG1P3 SLC49A4 ZXDB ZNF808 HEATR5B VPS41 APPBP2 PTPN14 BACH1 BAZ2B FAM185A SERINC5 MYO1E GGNBP1 DDHD1 AASS UBN2 SYDE2 KLHL11 FMO5 ZNF800 LONP2 MINDY4 TNKS ANKAR
BMS1P22 CEP162 ZNF148 RBMS3 USP45 GPATCH2L DCDC2B RP11-792A8.3 ASH1L CREBRF CDH11 ICA1L DNAH1 ZNF81 ANKRD36B BMS1P2 ZFYVE9 FRRS1 ZNF407 ZNF570 PCNX2 GNS FBXW7 SNX14 SWT1
ZNF624 DSEL NEK10 UBR4 CYP20A1 TEX35 PTPN4 ZXDA WDR11 ZNF782 DDX18P1 FNIP1 CLIP4 CSPG4P10 EPS15 ZNF75A ILF2P1 AGO4 ZNF141 SHOC1 PHB1P2 RALGAPA1P1 INVS CARMIL1 VNN3P
LRRC37A2 TPP2 GPATCH2 PTPN13 RP11-272L13.4 MAF ESR1 GPC6 TRIP12 STT3B NF1 RP11-403I13.4 RP11-176H8.1 DOCK1 DUTP7 TP53BP1 B3GAT1 ALPK2 HLA-DPB2 RP11-453N18.1 RC3H1 OR7E2P CFL1P3 CMTR2 IL6ST
